Organism: Homo sapiens
Source: miEAA, miRPathDB GO Biological process mature

microRNAs (12):
- hsa-let-7a-5p
- hsa-let-7c-5p
- hsa-miR-126-3p
- hsa-miR-144-3p
- hsa-miR-199a-5p
- hsa-miR-200c-3p
- hsa-miR-221-3p
- hsa-miR-34a-5p
- hsa-miR-448
- hsa-miR-4517
- hsa-miR-4804-5p
- hsa-miR-615-3p

microRNA set: regulation of response to endoplasmic reticulum stress
